Organism: Homo sapiens
Source: Harmonizome dataset GO Biological Process Annotations 2015
Set type: biological process

Genes (20):
- MAP2K5 (mitogen-activated protein kinase kinase 5)
- PTGS2 (prostaglandin-endoperoxide synthase 2)
- NOTCH1 (notch receptor 1)
- PDCD10 (programmed cell death 10)
- NR2E1 (nuclear receptor subfamily 2 group E member 1)
- HDAC5 (histone deacetylase 5)
- SRPX2 (sushi repeat containing protein X-linked 2)
- VEGFA (vascular endothelial growth factor A)
- HDAC9 (histone deacetylase 9)
- FOXC2 (forkhead box C2)
- CIB1 (calcium and integrin binding 1)
- ITGB1BP1 (integrin subunit beta 1 binding protein 1)
- HDAC7 (histone deacetylase 7)
- KLF4 (KLF transcription factor 4)
- DLL4 (delta like canonical Notch ligand 4)
- PPP1R16B (protein phosphatase 1 regulatory subunit 16B)
- MMRN2 (multimerin 2)
- FGF2 (fibroblast growth factor 2)
- FGF16 (fibroblast growth factor 16)
- FGF18 (fibroblast growth factor 18)

Set: regulation of sprouting angiogenesis
Any process that modulates the frequency, rate or extent of sprouting angiogenesis. (Gene Ontology, GO_1903670)
Link: http://amigo.geneontology.org/amigo/term/GO:1903670
